# Granulosa Cell Tumor

Organism: Homo sapiens
Source: miEAA, HMDD precursor

microRNAs (6):
- hsa-mir-132
- hsa-mir-21
- hsa-mir-23a
- hsa-mir-27a
- hsa-mir-320a
- hsa-mir-383
